M1 macrophage, Breast
Mus musculus, CellMarker 2.0

Cell Ontology: CL:0000863
Papers: A S100A14-CCL2/CXCL5 signaling axis drives breast cancer metastasis. Theranostics 2020 (PMID 32483412)
Tissue: Breast
Condition: normal

Marker genes (4):
- IL12: experiment (PMID 32483412)
- Mrc1 (mannose receptor, C type 1): experiment (PMID 32483412)
- Nos2 (nitric oxide synthase 2, inducible): reported as iNOS; experiment (PMID 32483412)
- TNFα: experiment (PMID 32483412)
